Organism: Homo sapiens
Source: Enrichr library DisGeNET
Set type: genes associated with a disease
Resource: https://www.disgenet.org

Genes (391):
LOXL2, RAB1B, FOXP3, CAVIN3, RUNX2, CLDN2, WASF3, TLR2, HK1, NTN1, LEP, TP53, SOX4, SRC, BRMS1, HSPB2, HDAC1, FGFR1, ADM, VANGL1, CXCR4, UCA1, HSD17B1, GJA1, TGFBR2,
COL11A2, IL13RA2, HMGB1, MIR17HG, SASH1, LORICRIN, LMLN, IL2, SLCO6A1, PRDX2, CSF3, ESR2, CCND1, MMP9, XRCC1, MFN1, CREB3L1, AHSA1, RNF19A, TXNIP, LPAR1, TNF, IGF1, HSP90AA1, MST1,
MT1E, LGALS7B, ENG, IFI30, CREB3, PTX3, TPM1, PIK3CB, COL18A1, KRT1, TWIST1, PTK2, TIMP1, TAT, GCNT2, MECOM, ERRFI1, ITGA6, MIR10B, FCGR3A, AIMP2, FOXM1, F5, TMPRSS13, LCN1,
CBX5, SLC29A1, RASSF1, MMP11, CDC42, TBC1D9, RPL36A, BRCA2, TLR4, FGFR2, CD276, TYMP, ERBB3, NBN, MAP3K5, MYC, BIRC5, MMP2, TOP1, TFAP2A, DNMT1, SLC39A6, TFF3, CYP2B6, NFKB1,
MMP1, AREG, SMG1, CDK4, MIR302A, LAMC2, CD44, IGF1R, LIN28A, PROM1, MIR424, KLF17, PIK3CA, CHEK2, NET1, JPT1, AR, BECN1, RPS6KA1, SMAD2, RHOB, PTPRF, GIT1, LIMS1, TUBB3,
LDHA, PLAU, CCR7, AKT1, YAP1, MUCL1, PEBP1, MSX2, NME1, PLAT, ITCH, PGR, APP, HMGA2, TGFB1, CXCL1, SCD, STK11, SLC39A10, F2RL1, XRCC3, HMGA1, ABCB1, ANTXR1, NECTIN4,
RRM1, MIR7-3HG, PFKFB3, STAT6, ALDH1A1, LILRB1, MIR21, CXCL12, EPCAM, CDKN2A, PLK1, TOP2A, CCNE2, BCAR1, ADAMTS8, RUNX1, BRCA1, MIR22, KCNMA1, LASP1, HGF, CBX1, PIP, HIF1A, ATF3,
NNAT, SPP1, KRT16, ECD, BRD4, CAVIN2, CETN2, MIR708, CEACAM7, GPNMB, FSIP1, BUD31, ALDH1A3, BSG, MAPK14, DNM1L, VIM, MAPK1, MSMB, MAFD2, ERBB4, MIR34A, HOXC10, CXCL8, CEACAM5,
UGCG, VDR, SELP, ANGPT2, HTC2, CLDN3, PTGS2, CD40LG, REG1A, ECM1, GLI1, GSTK1, YY1AP1, DCN, TRPM7, NEU1, UBE2D3, HSPA1A, EGF, MUC1, SLC9A1, NLRP12, EGFR, PROX1, CCL2,
CEBPB, CEBPD, BAX, CSF2, MIR203A, TYMS, CST6, VCAM1, BLTP2, KRT19, MIR33B, RPS6KA2, GLI2, PARP1, MIR33A, KLK4, CRK, NOTCH1, AHR, PTEN, SNAI2, TGM2, ILK, SLC22A3, GRAP2,
SCGB2A2, CSF1R, FOXQ1, FN1, MIR214, MMRN1, MIR298, RPS6KA3, PANX1, CTSK, HSPB1, CTSB, EIF4E, POLDIP2, F11R, NEURL1, MTA1, ALB, P2RY2, ABL1, SLC25A3, PIK3CD, HPSE, KISS1, IFNG,
BCL2, BST2, MIR145, HSD17B6, HSPB3, PRLR, VEGFA, MIR374A, MICA, MT-CO2, FOSL1, UGT1A1, SESN2, MPO, CD80, CCN1, PRRT2, SPDEF, EDN1, KAT5, SETD2, RARB, PTPRU, IL6, ERBB2,
ADORA2B, CD82, HDAC3, STING1, ZNF35, IL11, MTOR, SP1, MMP17, NDUFB9, HPGD, CHPT1, SMAD3, LDLRAP1, ADRM1, PSMB10, SLC52A1, MIR200B, NR1I2, MTTP, IL13, MIR340, KLK6, EIF4G1, CYP19A1,
AKAP13, CYP2D6, SLC16A4, RHOBTB2, PTPN9, NT5E, BMP7, SLC16A3, NES, TXN, CDK6, CDC25A, HPGDS, CD274, MIR29A, CEACAM3, TIMP3, LINC01194, DHDDS, BMP2, MET, IL10, PGP, FTO, ESR1,
CXCR3, PTGER4, MAPT, LAP, MIR452, DDX53, PIK3CG, CDK1, JAG2, IL4, FASN, CSPG4, IBSP, PSMB9, NABP2, TNFRSF11B, CDH1, MDM2, POLD1, ID1, LOX, FSCN1, NTRK1, BCL6, HOTAIR,
SSBP1, ZBP1, STAT3, EZH2, LGALS7, SFN, KCNA3, MMP13, KDR, CTCFL, CCNE1, MPG, CD1D, CAPN2, RB1, PSG2

Gene set: Carcinoma breast stage IV
